Gene set: RNA splicing, via transesterification reactions with bulged adenosine as nucleophile (GO:0000377)
Species: Saccharomyces cerevisiae
Database: YeastEnrichr library GO Biological Process 2018
Set type: genes annotated to a Gene Ontology biological process

Genes (66):
- BRR2 (ATP-dependent RNA helicase BRR2)
- BUD13 (Bud13p)
- BUD31 (U2 snRNP complex subunit BUD31)
- CBC2 (nuclear cap-binding protein subunit CBC2)
- CEF1 (Cef1p)
- CWC15 (U2-type spliceosomal complex subunit CWC15)
- CWC21 (U2-type spliceosomal complex subunit CWC21)
- CWC22 (U2-type spliceosomal complex subunit CWC22)
- CWC24 (U2-type spliceosomal complex subunit CWC24)
- CWC25 (U2-type spliceosomal complex subunit CWC25)
- DBR1 (RNA lariat debranching enzyme)
- DIB1 (U4/U6-U5 snRNP complex subunit DIB1)
- HSH49 (U2 snRNP complex subunit HSH49)
- HUB1 (ubiquitin-like protein HUB1)
- IST3 (U2 snRNP complex subunit IST3)
- LEA1 (U2 snRNP complex subunit LEA1)
- LSM2 (Sm-like protein LSM2)
- LSM4 (U6 snRNA complex subunit LSM4)
- LSM5 (RNA-binding protein LSM5)
- LSM6 (U4/U6-U5 snRNP complex subunit LSM6)
- MAK31 (Mak31p)
- MRN1 (Mrn1p)
- MSL1 (U2 snRNP complex subunit MSL1)
- MSL5 (mRNA splicing protein MSL5)
- MSS116 (ATP-dependent RNA helicase)
- MUD1 (Mud1p)
- NAM8 (Nam8p)
- NTC20 (Ntc20p)
- NTR2 (Ntr2p)
- PRP3 (U4/U6-U5 snRNP complex subunit PRP3)
- PRP31 (U4/U6-U5 snRNP complex subunit PRP31)
- PRP4 (U4/U6-U5 snRNP complex subunit PRP4)
- PRP40 (snoRNA-splicing protein PRP40)
- PRP42 (mRNA splicing protein PRP42)
- PRP46 (mRNA splicing protein PRP46)
- PRP6 (U4/U6-U5 snRNP complex subunit PRP6)
- PRP9 (SF3a splicing factor complex subunit PRP9)
- RDS3 (U2 snRNP complex subunit RDS3)
- RSE1 (U2 snRNP complex subunit RSE1)
- SMB1 (mRNA splicing protein SMB1)
- SMD1 (mRNA splicing protein SMD1)
- SMD2 (mRNA splicing protein SMD2)
- SMD3 (mRNA splicing protein SMD3)
- SME1 (mRNA splicing protein SME1)
- SNP1 (U1 snRNP complex subunit SNP1)
- SNT309 (Snt309p)
- SNU114 (U5 snRNP GTPase SNU114)
- SNU13 (RNA binding protein SNU13)
- SNU23 (U4/U6-U5 snRNP complex subunit SNU23)
- SNU56 (Snu56p)
- SNU66 (U4/U6-U5 snRNP complex subunit SNU66)
- SPP2 (spliceosome ATPase-activating subunit SPP2)
- SPP381 (U4/U6-U5 snRNP complex subunit SPP381)
- SPP382 (mRNA splicing protein SPP382)
- SPT4 (transcription elongation factor SPT4)
- SPT5 (transcription elongation factor SPT5)
- SQS1 (Sqs1p)
- STO1 (Sto1p)
- SUB2 (ATP-dependent RNA helicase SUB2)
- SYF1 (mRNA splicing protein SYF1)
- SYF2 (Syf2p)
- URN1 (Urn1p)
- WHI3 (mRNA-binding protein WHI3)
- WHI4 (Whi4p)
- YHC1 (Yhc1p)
- YJR084W (uncharacterized protein)
